Organism: Canis lupus familiaris
Source: Gene Ontology annotations
Aspect: biological process
Evidence codes: IEA electronic annotation

Genes annotated directly: involved in, IEA (4):
PLXNA1, ITGAL, SEMA6D, TREM2

GO term: T cell activation via T cell receptor contact with antigen bound to MHC molecule on antigen presenting cell
The change in morphology and behavior of a mature or immature T cell resulting from exposure to an antigen for which its T cell receptor is specific bound to an MHC molecule on an antigen presenting cell, leading to the initiation or perpetuation of an immune response.
Identifier: GO:0002291
Synonyms: T lymphocyte activation via T cell receptor contact with antigen bound to MHC molecule on antigen presenting cell; T-cell activation via T cell receptor contact with antigen bound to MHC molecule on antigen presenting cell; T-lymphocyte activation via T cell receptor contact with antigen bound to MHC molecule on antigen presenting cell
Parent terms: is a T cell activation involved in immune response
